# PMC9731492-pone.0277242.pdf-8-SMAD1 SMAD1

Organism: Homo sapiens
Source: Enrichr library Rummagene transcription factors
Set type: gene sets mined from supplementary tables of open-access papers
Resource: https://rummagene.com/

Genes (10):
- GATA3 (GATA binding protein 3)
- NF1 (neurofibromin 1)
- ZIC3 (Zic family zinc finger 3)
- SP4 (Sp4 transcription factor)
- VDR (vitamin D receptor)
- SMAD4 (SMAD family member 4)
- TAL1 (TAL bHLH transcription factor 1, erythroid differentiation factor)
- POU6F1 (POU class 6 homeobox 1)
- PPARG (peroxisome proliferator activated receptor gamma)
- PPARA (peroxisome proliferator activated receptor alpha)

Study: PMC9731492
